Organism: Homo sapiens
Source: Enrichr library Rummagene transcription factors
Set type: gene sets mined from supplementary tables of open-access papers
Resource: https://rummagene.com/

Genes (216):
ADIPOR1, TPBG, RGS16, BSG, RGS19, RGS9, SP110, LILRA3, CEACAM1, ILDR2, RGS3, CRABP2, RGMA, LILRB1, RBP1, EEF2, RLBP1, PSG6, PVR, CD276, FOXN1, CLEC7A, LANCL2, RGS18, ENG,
SERPINC1, PSG3, ZMYND11, MS4A1, CD86, HSP90AB3P, CLDN18, NECTIN4, LILRA4, BIRC3, LILRB5, TSPO, BCL2L1, MCAM, BCL6, RGS7, LAG3, ZMYND8, TACSTD2, WDR5, CD14, RASGRP1, CECR2, S100A11, LILRA1,
CEACAM5, RGS4, CD28, STING1, CD38, SELP, TUBA1A, EP300, PSG1, RBP7, MALT1, HSP90B2P, CEACAM6, SOS1, CRY1, CD4, FCER2, PVRIG, PYHIN1, TUBB4B, PSG9, FABP2, CD47, BIRC2, EPAS1,
STAT6, PSG8, NCAM1, NOTCH2, TUBA4A, CD22, RBP2, CEACAM7, RGS21, PRF1, CLEC12A, GPC3, NUCB1, LY96, BAZ2B, CTLA4, STAT3, HSPA1L, NOTCH1, BIRC8, NFE2L2, NOTCH3, HSPA1B, FABP3, RGS20,
TUBB3, SEMA4D, CD79B, RBP3, BRPF1, BRWD1, KIF11, TUBB, RGS1, TIGIT, BRPF3, CD247, PSG7, BAZ1B, FCER1A, RBP4, CD6, LAIR2, NAIP, RGS8, KEAP1, CD300A, FCGR3A, PBRM1, RGS5,
SLAMF7, FCGRT, BCL2, RGS2, SP140, CD3E, ADIPOR2, KLRC4, UNC119, SP140L, NOTCH4, FCMR, AHR, LINGO1, BRDT, PSG4, FABP6, PDCD1, L3MBTL3, CD33, LAIR1, SIGMAR1, PMP2, HSP90AB1, F5,
PHIP, CLEC4E, MYBPC3, CD74, BAZ2A, MNDA, SIGLEC6, LILRA6, LILRB2, CD37, FABP1, HAVCR2, RGS6, LRRC32, CD19, RGS17, XIAP, FCER1G, RGS12, AGER, CREBBP, HSP90AA4P, TRAP1, TMEM97, FABP5,
CD1D, XPO1, BAZ1A, SMARCA4, CD36, RTN4, CHI3L1, FCGR3B, NFKBIZ, FABP7, BIRC5, BIRC6, RGS10, CD2, TTR, RGS13, HSP90AA1, MCL1, TRIM66, F8, HSPA8, HSPA2, FABP9, GNAQ, VSIR,
SMARCA2, HSPA1A, BRWD3, FABP4, SP100, KLRC1, CD80, HSP90B1, BPTF, LILRA2, MS4A2, ICOS, SIRPA, CRABP1, NRP1, FABP5P3

Gene set: PMC9508118-42003 2022 3857 MOESM6 ESM.xlsx-i-Classification Of Camel SON Basal Genes - Other Targets IUPHAR SON
Study: PMC9508118
